# Cul5-RING ubiquitin ligase complex

Organism: Sus scrofa
Source: Gene Ontology annotations
Aspect: cellular component
Evidence codes: IBA biological aspect of ancestor; IEA electronic annotation; ISS sequence or structural similarity

A ubiquitin ligase complex in which a cullin from the Cul5 subfamily and a RING domain protein form the catalytic core; substrate specificity is conferred by an elongin-BC adaptor and a SOCS/BC box protein.

Genes annotated directly (5):
- ARIH2 (ariadne RBR E3 ubiquitin protein ligase 2): colocalizes with, IEA
- CUL5 (cullin 5): part of, IBA; IEA
- ELOB (elongin B): part of, IBA
- LRRC41 (leucine rich repeat containing 41): part of, IBA
- SOCS2 (suppressor of cytokine signaling 2): part of, ISS; IEA

Genes annotated directly: part of, IEA (10):
A0A8D0P6A0, ASB4, ASB9, LRRC58, PCMTD1, RAB40C, RBX1, RNF7, SOCS7, SPSB3

Identifier: GO:0031466
Synonyms: CDL5 complex; CRL5 complex; cullin-RING ligase 5
Parent terms: is a cullin-RING ubiquitin ligase complex
